Organism: Homo sapiens
Source: CellMarker 2.0
Tissue: Pancreatic islet
Condition: normal

Marker genes (1):
- PROCR (protein C receptor): review (PMID 35320720)

Cell type: Stem cell, Pancreatic islet
Cell Ontology: CL:0000034
Papers: Procr functions as a signaling receptor and is essential for the maintenance and self-renewal of mammary stem cells. Cell reports 2022 (PMID 35320720)
